Coronary Artery Disease, Autosomal Dominant 1
Homo sapiens, Rat Genome Database disease ontology annotations

Identifier: DOID:9007440
Synonyms: ADCAD1; CORONARY ARTERY DISEASE/MYOCARDIAL INFARCTION; Coronary Artery Disease With Myocardial Infarction; MEF2A-RELATED DISORDER
Parent terms: is a coronary artery disease; is a myocardial infarction
Evidence codes: EXP inferred from experiment; IAGP association of genotype and phenotype

Genes annotated directly (1):
- MEF2A (myocyte enhancer factor 2A): EXP from CTD; IAGP from ClinVar; IAGP from OMIM; 2 more
